LPL (Homo sapiens): relations recorded in MSigDB transcription factor motif sets

LPL has its expression controlled by CDX2; ESR1 [PMID 19059307]; HAND1; HNF4A; POU2F1; PPARA [PMID 24752549]; PTF1A; STAT4; STAT5A; STAT6; TCF3.